# signaling pathway pertinent to the brain and nervous system

Organism: Rattus norvegicus
Source: Rat Genome Database Pathway Ontology annotations
Further genes annotated only to more specific terms: 465
Evidence codes: IDA direct assay

Those signaling pathways that are involved in or mediate the various aspects of nervous system and/or brain function.

Genes annotated directly (1):
- Src (SRC proto-oncogene, non-receptor tyrosine kinase): IDA PMID:16600505

Identifier: PW:0000059
Parent terms: is a signaling pathway
Child terms with annotated genes: neuron-to-neuron signaling pathways (282); Reelin signaling pathway (32); altered signaling pathway pertinent to the brain and nervous system (11); thyroid hormone signaling pathway (1); neurotrophic factor signaling pathway (128); sensory system signaling pathway (79)
